Organism: Mus musculus
Source: MSigDB 2026.2.Mm, GO biological process

Members (6):
Lipa, Crhr2, Ghsr, Mdk, Npsr1, Drd2

Set: GOBP_DEFECATION
defecation
Exact source: GO:0030421
